# Prazosin hydrochloride

Organism: Homo sapiens
Source: DSigDB
Evidence: ChEMBL activity

Targets (4):
- CYP3A4 (cytochrome P450 family 3 subfamily A member 4): Potency 12589.3 nM
- GMNN (geminin DNA replication inhibitor): Potency 15848.9 nM
- HSD17B10 (hydroxysteroid 17-beta dehydrogenase 10): Potency 31622.8 nM
- KDM4E (lysine demethylase 4E): Potency 14125.4 nM
